Lichen sclerosis
Homo sapiens, Enrichr library Rare Diseases AutoRIF ARCHS4 Predictions

Set type: genes associated with a disease
Resource: https://amp.pharm.mssm.edu/geneshot/

Genes (200):
ABCD1, ADAM8, ADORA2A, AMPD3, ANXA11, AP5B1, APOBR, ARAP1, ARHGAP27, ARHGAP30, ARHGAP4, ARHGAP45, ARHGEF2, ARPC1B, ARRB2, BCL3, CAPZB, CCR1, CCR5, CD14, CD4, CD40, CD53, CD68, CEBPB,
CHMP4B, CHST11, CORO1A, CSK, CTDSP1, CTSA, CTSH, CTSZ, CYBA, CYTH1, CYTH4, DHX58, DNM2, DOCK2, EFHD2, EHBP1L1, EHD1, ELF4, ELL, EMILIN2, FBRS, FCGRT, FERMT3, FMNL1, FURIN,
GAK, GBP2, GMIP, GNAI2, GPR84, GPSM3, GRAMD1A, GRK2, GRN, HCK, HCLS1, HELZ2, HLA-A, HLA-B, HLA-E, ICAM1, IFI30, IFNGR2, IL10RA, IL4R, IRF1, IRF5, IRF7, IRF9, ISY1-RAB43,
ITGAX, KHNYN, KLF13, LAMP1, LAP3, LAPTM5, LCP1, LCP2, LGALS9, LILRB1, LILRB2, LILRB3, LILRB4, LITAF, LRP10, LSP1, LYN, MAN2B1, MAP2K3, MAPKAPK2, MGAT1, MOB3C, MSC, MVP, MX2,
MYD88, MYO1G, MYO9B, N4BP1, NADK, NCF1, NCF2, NCKAP1L, NFKB1, NFKB2, NFKBIE, NINJ1, NLRC5, NOD2, NPL, NUCB1, OAS2, OGFR, OSCAR, PARP10, PARP12, PFKFB3, PIK3AP1, PIK3R5, PILRA,
PIM3, PLAUR, PLEKHM2, PLEKHO1, PLEKHO2, PML, PNPLA6, PPM1M, PPP1R18, PPP6R1, PRKCD, PSAP, PTPN1, PTPN6, RAB35, RAB5C, RAPGEF1, RASSF5, RELB, RHOG, RIN3, RIPK1, RNF19B, RPS6KA1, SBNO2,
SECTM1, SEPTIN9, SH3BP1, SIGLEC1, SIGLEC9, SIPA1, SIRPA, SLAMF7, SLC15A3, SMAP2, SOCS1, SPHK1, SPI1, SQOR, SRC, STAT5A, STAT6, STK40, STX11, STXBP2, SUN2, TAP1, TBC1D2B, TCIRG1, TGFB1,
THEMIS2, TICAM1, TLN1, TLR2, TMBIM1, TMEM127, TNFAIP2, TNFRSF14, TNFRSF1B, TNIP1, TOM1, TPP1, TRAF1, TRIM25, TYK2, TYMP, UNC93B1, VASP, WAS, WDR1, WDR81, WIPF1, ZC3H12A, ZDHHC5, ZNFX1
